# MXD4 (MAX dimerization protein 4)

Organism: Homo sapiens
Source: ChEA3 tissue library, breast
Content: genes co-expressed with the factor in samples of this tissue

Co-expressed genes (300):
ABHD17A, SIX5, CTBP1, LRP3, BTBD2, RNPEPL1, SCRN2, FAM234A, PIP5K1C, NCKAP5L, PPP1R12C, TMEM259, MED16, LZTS2, TNS2, EML3, AMDHD2, WBP1, MIB2, RHOT2, RAB11FIP3, PACS2, STK11, VPS51, LTBP3,
PNPLA2, CLCN7, PIGQ, SPPL2B, FBXW5, PLEKHH3, ZNF865, TSC2, FKBP8, FLYWCH1, D2HGDH, DMPK, FASTK, PKD1, WDR6, DGKQ, HDAC7, TLE5, POLRMT, CTDSP1, MAP3K11, IDUA, TP53I13, PTOV1, SGSM2,
STK25, OBSL1, FZR1, MAN2C1, ZNF205, TELO2, SHC2, GAA, TBKBP1, TECPR1, NISCH, RNF31, ZNF358, FHIP2B, CRIP2, ZNF219, WDR24, ZDHHC1, PFKL, ANAPC2, INTS1, CAPN10, LMF1, ARHGEF17, GLIS2,
TUBGCP6, LAMB2, NPDC1, SGSM3, MAPK8IP3, SLC38A10, SGSH, APBB3, WDR13, CIC, ZER1, WDTC1, TBC1D17, TMEM129, ZNF213, PPP6R2, RABEP2, SORBS3, SCAP, RUSF1, FAAP100, BRF1, HDAC10, FBXW4, CFAP410,
TAF1C, NFIC, TRMT2A, TNRC18, DCHS1, ARVCF, TMEM175, MAU2, TLE2, RHBDF1, TNK2, RP11-1212A22.1, SNAPC4, WDR81, LIMS2, SSBP4, LMF2, PKD1P1, DGAT1, AC255361.1, MGRN1, RAB40C, PKD1P6, ACAP3, LTBP4,
TNFRSF14, ADAMTS10, LZTR1, NOXA1, USP20, NUMA1, OSBPL5, PLEKHM2, IRF2BP1, PPP1R37, CSNK1G2, PNPLA7, ZBTB7A, GRAMD1A, HDAC5, STAB1, MED25, RFNG, MZF1, MIER2, UBXN6, DOCK6, ARHGEF10L, ATG4B, WFS1,
RALGDS, HPS1, MYO15B, RP11-514P8.6, CABIN1, NOTCH4, SH3GLB2, DPP7, EGFL7, TYK2, SNRNP70, PLXNB1, ACBD4, EXOC3L1, KANK3, CAMTA2, MBD3, ENG, ZFTRAF1, ARSA, ADCY4, MAP3K6, CLASRP, ZNF316, PIDD1,
RASIP1, NUCB1, SLC75A1, LRCH4, ARMC5, AKAP17A, PHRF1, GAK, TOM1L2, HEXD, MEGF6, RING1, ACADS, PLXNB2, INTS11, SYNPO, PALM, SYMPK, MAMDC4, PLD3, AGAP3, PPP1R16A, UBALD1, CAPN15, SCAF1,
SLC2A4RG, CTIF, FAAH, PNKP, INPP5E, RP11-958N24.1, BOK, SLC26A1, ROGDI, SLC49A3, ADD1, INPPL1, NEURL4, AP1G2, ZBTB47, CEP170B, FES, ABCA7, HSPA12B, SLC27A1, AC138969.4, ADAMTS13, RP11-949J7.8, MAFK, TBC1D9B,
ATP13A1, MXRA8, PGAP6, ZBTB7B, PICK1, CACFD1, NCOR2, ADGRA2, HSPG2, MYL5, MAP1S, ARHGEF40, JMJD7-PLA2G4B, CUL7, CPLX1, ZBTB48, GTPBP6, MTMR9LP, ZNF282, FIZ1, RABL6, E4F1, ZNF775, SBNO2, DIPK1B,
MTA1, COL18A1, ALDH16A1, CBX7, DNAJC4, LCAT, PLEKHA4, VPS9D1, NPRL3, REPIN1, CHKB, TESK1, CROCC, ZNF862, TEPSIN, GLI4, ITGA7, ACTR1B, RAB11B, SIDT2, NAGLU, STRN4, STAT6, ATN1, TRIM8,
SHARPIN, SH2D3C, CRACR2B, AGRN, ZBTB22, SCAMP4, GNA11, RHPN1, WASH2P, ATP13A2, ZNF524, DTX3, SIRT3, NHERF2, ZSCAN18, DMWD, RTEL1-TNFRSF6B, DGKZ, DLL4, MAPK11, ZBTB17, TAB1, MCRIP1, NFATC4, PCED1A
